# mRNA 3'-end processing by stem-loop binding and cleavage

Organism: Sus scrofa
Source: Gene Ontology annotations
Aspect: biological process
Evidence codes: IBA biological aspect of ancestor; IEA electronic annotation

Any mRNA 3'-end processing that involves the binding to and cleavage of a stem-loop structure. For example, histone mRNAs contain a highly conserved stem-loop sequence at the 3' end of the mRNA with a 6 base pairs (bp) stem and a 4-nt loop. The mRNA is cleaved between these two elements, after the fourth or fifth nucleotide, which is typically an adenosine.

Genes annotated directly (7):
- CPSF2 (cleavage and polyadenylation specific factor 2): involved in, IEA
- CPSF3 (cleavage and polyadenylation specific factor 3): involved in, IEA
- LOC100515533 (histone RNA hairpin-binding protein): involved in, IBA
- LSM10 (LSM10, U7 small nuclear RNA associated): involved in, IBA
- LSM11 (LSM11, U7 small nuclear RNA associated): involved in, IBA; IEA
- SLBP (stem-loop histone mRNA binding protein): involved in, IBA; IEA
- ZNF473 (zinc finger protein 473): involved in, IEA

Complexes and other annotated entities (2):
- lncRNA (ENSSSCG00015003999.1): involved in, IEA
- lncRNA (ENSSSCG00050078437.1): involved in, IEA

Identifier: GO:0006398
Parent terms: is a histone mRNA metabolic process; is a mRNA 3'-end processing
